Transcription factor: ZNF624 (zinc finger protein 624)
Species: Homo sapiens
Database: ChEA3 tissue library, hematopoietic
Content: genes co-expressed with the factor in samples of this tissue

Co-expressed genes (300):
OR6C6 RP11-15H20.2 PROKR1 PPBPP1 TRIM60P16 BBS10 OR10AE1P ZNF863P RP11-420O16.2 RP11-478C6.6 RPL23AP29 RP11-340I6.5 SLC9A3P3 KRT8P12 STON2 AC004129.9 ZNF17 RP11-287D1.3 TCF23 RAB38 GLB1L3 PHLDB2 NPFFR2 PEX1 YWHAQP5
GDI2P1 CTC-543D15.1 MOGAT3 CCDC27 MAS1 MYH7B PIGR AL049829.1 DACT3 CHST6 HMGB3P5 LRRC74BNL GGT6 HAP1 SSTR2 ZC3H14 KCNK3 LDHAP4 SLC1A6 ATP6V0D2 AC005776.1 XKR4 Z97634.3 LINC03042 USHBP1
SLC30A2 TPTE2P6 TMEM130 SLC29A4 CA5A CCDC40 PFKM POPDC1 CA6 LRP2BP RIOX2 SULT2A1 AP001052.1 ABC7-42404400C24.1 CFAP74 TNNT2 SLC28A2 FTLP6 ZNF526 RP13-130D24.1 TRMT10B FBXW10 PDE4C PRR27 CPT1C
FBXO27 LRIG2 PLA2G4C RNF222 LL0XNC01-221F2.2 CTAGE13P KSR2 DRAXIN CHRNB4 RP11-354B3.1 RP11-266I3.1 RP11-347C12.3 AS3MT PCDHGA8 ZDHHC8BP NPFFR1 PRKN RP1-296G17.3 ZNF843 AP4S1 TFAP4 SV2C ZNF44 EYS STAC2
AC110926.4 TLCD2 FER1L4 AC012454.4 SAMD5 CYP2B7P KCTD19 CTRC OR51E2 LGI1 RP1-34L19.1 RP11-342F17.2 CEP170P1 UGT8 RNF207 ZFP14 PTK6 MAPK13 GAN AC073065.3 TERB1 TACC2 MOBP ZNF969P DENND2A
CABP4 RP5-859M6.1 PLPP2 CA14 TRPV3 ARHGAP8 RPL23AP93 NANOGP1 SLC47A1 DMC1 SYNPO2L ALDH8A1 C3orf70 CTD-2651B20.2 GTF2IP7 KIR3DX1 PRSS27 SCIN ZNF274 CTD-2311M21.2 RP5-961K14.2 LRRD1 ZNF382 KCNE4 P2RX5-TAX1BP3
RP11-382D8.5 PROM2 XKR9 SCN3B IGSF1 WDR93 PRELP NLRP8 FOXI3 TSLIG3C CLCN2 TTC16 RIMS2 GPLD1 ERCC6 NPHP1 FAM180B ZBTB8B SRGAP3 HOGA1 RERG MAPT ZNF221 SH2D3A PRPF40B
COL27A1 PTGR2 TSPAN10 MKRN3 TTLL9 CDON SPRED3 SLC24A2 AC005176.2 TYRO3 CFAP418 ACBD7 RP11-15G8.1 ODAPH MPV17L DDX25 HAMP UGT1A1 C2orf92 ZNF19 RP11-617J18.1 AC016712.1 CEP76 DNAL1 STMND1
PHYHD1 GRK7 FBLIM1 TMEM213 NUCLEOLINP1 CYP17A1 FAM9C OR13I1P ZNF813 PAEP IQANK1 GTF2IRD1 RP11-566K19.12 ADAM29 RP11-339B9.1 RP11-680E19.1 CFAP221 MACROD2 RP11-820K3.3 LEP ZNF674 TMEM191C ARHGDIG DENND2C CATSPERG
HTR3B FGD5P1 C2orf80 AC009967.3 MAEL ARHGEF4 KRT18P39 PSTK RBM22P2 GSG1 LASP1NB PRDM14 PCDHA9 SLC25A16 CCDC38 H3-7 BNIP3P28 PCDHB11 VSTM4 SLC52A1 RPLP0P2 RP11-455G16.1 CTD-2013N17.1 BSND ITIH5
MRPS17P1 ZNF774 GCSAML FTLP15 FRMD1 TBX4 MYO15A RP11-229P13.2 ACER1 AKR1D1 BMPR1A NDE1P2 WDR31 SEMA4F ALDH1L1 CPAMD8 RP11-492D6.3 PCDHA4 DNAJC18 RP11-44D5.1 FFAR4 RP1-223H12.5 ZNF713 MICB SLC7A14
SAA2 ZNF530 RP11-386I23.1 HSD17B2 TTYH1 LRRC36 SCRG1 UBE3D DOCK8-AS1 CYP3A43 PRELID3A GRIA1 MTND4P30 GALR1 CX3CL1 BNIP3P37 LHFPL5 RP11-44F14.1 HINFP ANKRD45 SPIRE2 MYCBPAP SYP HERC2P8 GRAMD4P3
